Organism: Rattus norvegicus
Source: Alliance of Genome Resources disease annotations
Evidence codes: IEA electronic annotation; IMP mutant phenotype

Associated genes (4):
- Fxr2 (FMR1 autosomal homolog 2): implicated via orthology, IEA based on Fmr1 (Dme)
- Fxr1 (FMR1 autosomal homolog 1): implicated via orthology, IEA based on Fmr1 (Dme)
- Fmr1: implicated, IMP PMID:27465362; IMP PMID:30877790; IMP PMID:38107412; 8 more | implicated via orthology, IEA based on FMR1 (Hsa), Fmr1 (Dme), Fmr1 (Mmu), fmr1 (Dre)
- Mmp9 (matrix metallopeptidase 9): marker via orthology, IEA based on MMP9 (Hsa)

Further genes annotated to more specific terms (1):
- Aff2 (ALF transcription elongation factor 2)

Disease: fragile X syndrome
A syndrome that is characterized by moderate to severe mental retardation, macroorchidism, and distinct facial features, including long face, large ears, and prominent jaw, and has material basis in X-linked inheritance and a loss of FMR1 function.
Identifier: DOID:14261
Synonyms: Fra(X) Syndrome; fragile X-F mental retardation syndrome; Fragile X Mental Retardation Syndrome; Fragile X Syndromes; FRAXA Syndrome; FRAXA Syndromes
Parent terms: is a X-linked dominant disease; is a syndrome; is a Sex Chromosome Disorders; is a X-Linked Intellectual Developmental Disorders
Child terms with annotated genes: fragile X-associated tremor/ataxia syndrome (1); X-linked intellectual developmental disorder 109 (1)
